# CatSpermasome complex

Organism: Homo sapiens
Source: HGNC gene groups

Sperm-specific cation channel, CatSper mediated Ca2+ signalling initiates the tyrosine phosphorylation cascade thereby controlling sperm motility. Also plays a central role in sperm chemotaxis, and mediates the Ca2+ influx induced by the steroid sex hormone progesterone in human sperm. Defective CatSper function affects migration, possibly preventing sperm reaching the site of fertilization, thereby displaying an infertility phenotype in mice and humans. Deletions of CatSper2 and CatSper epsilon variants c.2394_2399del are associated with CatSper-related male infertility. Complex contains the largest number of subunits of any known ion channel with CatSper1-4 conforming to the canonical domain-swapped voltage-gated ion channel fold in a counterclockwise direction, while the auxiliary subunits CatSper-beta, gamma, delta and epsilon exist in a pavilion-like structure that stabilizes the entire complex through interactions with CatSper4, 1, 3 and 2 respectively. References: PMID:41271765, PMID:34225353, PMID:34919125.

Members (14):
- ARMH2 (armadillo like helical domain containing 2)
- CATSPER1 (cation channel sperm associated 1)
- CATSPER2 (cation channel sperm associated 2)
- CATSPER3 (cation channel sperm associated 3)
- CATSPER4 (cation channel sperm associated 4)
- CATSPERB (catsper channel auxiliary subunit beta)
- CATSPERD (catsper channel auxiliary subunit delta)
- CATSPERE (catsper channel auxiliary subunit epsilon)
- CATSPERG (catsper channel auxiliary subunit gamma)
- CATSPERH (catsper channel auxiliary subunit eta)
- CATSPERQ (catsper channel auxiliary subunit theta)
- CATSPERT (catsper channel auxiliary subunit tau)
- CATSPERZ (catsper channel auxiliary subunit zeta)
- EFCAB9 (EF-hand calcium binding domain 9)

Identifier: HGNC group 3451
